# CSRNP1

Organism: Homo sapiens
Source: miEAA, NPInter mature

microRNAs (12):
- hsa-miR-1266-5p
- hsa-miR-1271-5p
- hsa-miR-148b-3p
- hsa-miR-188-3p
- hsa-miR-3126-3p
- hsa-miR-3168
- hsa-miR-3193
- hsa-miR-330-3p
- hsa-miR-4270
- hsa-miR-510-5p
- hsa-miR-539-5p
- hsa-miR-96-3p
